severe congenital neutropenia 3
Homo sapiens, Rat Genome Database disease ontology annotations

A severe congenital neutropenia characterized by bone marrow failure resulting in low numbers of neutrophils, increased susceptibility to bacterial and fungal infections, and increased risk of developing myelodysplastic syndrome or acute myeloid leukemia that has material basis in homozygous or compound heterozygous mutation in the HAX1 gene on chromosome 1q21.3.

Identifier: DOID:0112133
Synonyms: autosomal dominant or sporadic congenital neutropenia; congenital agranulocytosis; infantile agranulocytosis; infantile genetic agranulocytosis; Kostmann's agranulocytosis; Kostmann's syndrome
Parent terms: is a severe congenital neutropenia; is a autosomal recessive disease
Evidence codes: EXP inferred from experiment; IAGP association of genotype and phenotype

Genes annotated directly (2):
- VPS45 (vacuolar protein sorting 45 homolog): EXP from CTD PMID:23599270
- HAX1 (HCLS1 associated protein X-1): EXP from CTD; IAGP from ClinVar; IAGP from OMIM; 6 more
